abolished DNA replication origin binding
Schizosaccharomyces pombe, PomBase single-locus phenotype annotations

A molecular function phenotype in which DNA binding at a replication origin by a gene product does not occur, when a gene or the bound DNA sequence is mutated. The affected gene product may be encoded by the mutated gene, or by a different gene.

Identifier: FYPO:0001095
Synonyms: abolished origin binding; DNA replication origin binding abolished
Parent terms: is a abolished DNA binding

Genes whose perturbation gives this phenotype (3):
- abp2 (ARS-binding protein Abp2): abp2-R333A (amino_acid_mutation, Not assayed or wild type, gel electrophoresis) PMID:9488484; abp2-G332A (amino_acid_mutation, Not assayed or wild type, gel electrophoresis) PMID:9488484
- orc4 (origin recognition complex subunit Orc4): orc4(516-972) (partial_amino_acid_deletion, Not assayed or wild type, Other) PMID:11717425
- psf1 (GINS complex subunit Psf1): psf1-HBD (fusion_or_chimera, Not assayed or wild type, Co-immunoprecipitation experiment) PMID:19109429
